# glutathione transmembrane transport

Organism: Schizosaccharomyces pombe
Source: Gene Ontology annotations
Aspect: biological process
Evidence codes: IDA direct assay; IMP mutant phenotype

A process in which glutathione is transported across a membrane.

Genes annotated directly (1):
- pgt1 (plasma membrane glutathione transmembrane transporter Pgt1): involved in, IDA PMID:18662319; IMP PMID:18662319

Further genes annotated to more specific terms (4):
mtm1, abc2, hmt1, abc4

Identifier: GO:0034775
Synonyms: glutathione membrane transport; transmembrane glutathione transport
Parent terms: is a glutathione transport; is a tripeptide transmembrane transport
Child terms with annotated genes: glutathione transmembrane import into vacuole (3); glutathione import across plasma membrane (1); glutathione import into mitochondrion (1)
